Leishmaniasis, Cutaneous
Homo sapiens, Harmonizome dataset CTD Gene-Disease Associations

Link: http://ctdbase.org/detail.go?type=disease&acc=MESH:D016773
Set type: disease
Association: gene-disease associations by manual literature curation
Measurement: association by literature curation

Genes (8):
IL1B IL10 TNF MMP2 IFNG CXCL8 CCL2 IL4
